Gene list: Arteriosclerosis
Species: Homo sapiens
Database: Harmonizome dataset DisGeNET Gene-Disease Associations
Description: An artery disease that is characterized by a thickening and hardening of arterial walls in the arteries. (Human Disease Ontology, DOID_2349)
Link: https://www.disgenet.org/browser/0/1/0/C0600359
Set type: disease
Association: gene-disease associations curated from genetic association studies
Measurement: genetic association by data aggregation from genome-wide association and other genetic association studies

Genes (1825):
A2M, AAAS, ABCA1, ABCA12, ABCA4, ABCB6, ABCC1, ABCC11, ABCC6, ABCC8, ABCG1, ABCG2, ABCG5, ABCG8, ABHD2, ABI2, ABO, ABR, ACACA, ACAN, ACAT1, ACCS, ACE, ACE2, ACER2,
ACKR1, ACKR3, ACLY, ACOT7, ACP1, ACP3, ACP5, ACSL1, ACSS2, ACTA2, ACTB, ACTRT1, ADA, ADAM10, ADAM12, ADAM15, ADAM17, ADAM33, ADAM8, ADAM9, ADAMTS1, ADAMTS13, ADAMTS18, ADAMTS3, ADAMTS4,
ADAMTS5, ADAMTS7, ADCY10, ADCY8, ADCY9, ADCYAP1, ADD1, ADGRA2, ADH5, ADIPOQ, ADIPOR1, ADIPOR2, ADK, ADM, ADM2, ADRA1A, ADRA2B, ADRB2, ADRB3, ADTRP, AGER, AGRP, AGT, AGTR1, AGTR2,
AGXT2, AHCY, AHR, AHRR, AHSA1, AHSG, AIF1, AIM2, AIMP1, AIMP2, AKAP12, AKR1B1, AKT1, AKT1S1, AKT2, AKT3, ALB, ALCAM, ALDH2, ALKBH1, ALOX12, ALOX15, ALOX15B, ALOX5, ALOX5AP,
ALPL, AMH, AMOT, ANGPT1, ANGPT2, ANGPTL2, ANGPTL3, ANGPTL4, ANGPTL8, ANKS1B, ANPEP, ANXA1, ANXA2, ANXA5, AOC2, AOC3, AP2A1, APC, APCS, APEX1, APLN, APLNR, APOA1, APOA2, APOA4,
APOA5, APOB, APOBEC1, APOBR, APOC2, APOC3, APOE, APOH, APOL1, APOL6, APOM, APP, APPL1, APRT, AQP1, AR, ARG1, ARHGAP18, ARHGAP24, ARHGEF1, ARHGEF2, ARHGEF26, ARHGEF28, ARHGEF5, ARID5B,
ARL6IP1, ARMH1, ARR3, ARSB, ARSI, ARSL, ARTN, AS3MT, ASS1, ATF2, ATF4, ATG13, ATG16L1, ATG5, ATG7, ATIC, ATM, ATN1, ATOH1, ATOX1, ATP2B1, ATP6AP2, ATP6V0A2, ATP7A, AURKA,
AZGP1, AZU1, B2M, BACE1, BAMBI, BATF3, BAX, BCL2, BCL3, BCR, BDKRB2, BECN1, BEST1, BGLAP, BGN, BHLHE22, BIK, BIRC3, BLM, BMAL1, BMP2, BMP4, BMP7, BMS1, BPIFB4,
BRAP, BRCA1, BRD7, BRD8, BRINP1, BRINP3, BRS3, BSG, BTLA, C1D, C1QBP, C1QL3, C1QTNF1, C1QTNF12, C1QTNF5, C1QTNF6, C1QTNF9, C3, CA1, CA2, CACNA1C, CACNA2D4, CACUL1, CAD, CALR,
CALU, CAMKK2, CAMP, CANX, CAP1, CAPG, CAPN1, CAPN10, CARD8, CARD9, CARHSP1, CASP1, CASP3, CASP9, CASR, CAST, CASZ1, CAT, CAV1, CBS, CCAR2, CCDC8, CCDC80, CCL1, CCL11,
CCL17, CCL18, CCL19, CCL2, CCL20, CCL21, CCL22, CCL23, CCL25, CCL3, CCL4, CCL4L1, CCL4L2, CCL5, CCL7, CCL8, CCN1, CCN2, CCN3, CCN5, CCND1, CCR2, CCR3, CCR5, CCR6,
CCR7, CCR8, CCR9, CD14, CD151, CD163, CD180, CD19, CD1D, CD248, CD27, CD274, CD28, CD34, CD36, CD40, CD40LG, CD44, CD46, CD47, CD59, CD5L, CD68, CD69, CD70,
CD74, CD80, CD81, CD99, CDC42, CDH5, CDK2, CDK5, CDK9, CDKAL1, CDKN1A, CDKN1B, CDKN1C, CDKN2A, CDKN2B, CEACAM1, CEBPA, CEBPB, CEL, CELA2A, CES1, CES3, CETP, CFH, CH25H,
CHDH, CHGA, CHI3L1, CHIT1, CHMP2B, CHRM3, CHRNA4, CHST3, CIDEC, CIP2A, CISD1, CISH, CIT, CLCF1, CLCN2, CLDN1, CLDN7, CLEC4D, CLEC4E, CLEC5A, CLEC6A, CLEC7A, CLEC9A, CLIC1, CLIC4,
CLOCK, CLU, CMA1, CMKLR1, CNBP, CNN2, CNP, CNR1, CNR2, CNTN3, COL15A1, COL18A1, COL1A2, COL4A1, COLEC12, COMP, COMT, COPB2, COPE, COPS5, CORT, COX5A, COX8A, CP, CPB2,
CPOX, CPT2, CR1, CREB1, CREB3, CREB3L3, CREG1, CRISP2, CRK, CRMP1, CRP, CRY1, CRYGD, CSF1, CSF1R, CSF2, CSF2RB, CSF3, CSGALNACT2, CST3, CTBS, CTCF, CTF1, CTH, CTNNB1,
CTNND1, CTPS1, CTSB, CTSC, CTSD, CTSG, CTSK, CTSL, CTSS, CX3CL1, CX3CR1, CXADR, CXCL1, CXCL10, CXCL12, CXCL13, CXCL14, CXCL16, CXCL2, CXCL8, CXCL9, CXCR2, CXCR3, CXCR4, CXCR6,
CYBA, CYBB, CYGB, CYLD, CYP19A1, CYP1A1, CYP1A2, CYP26A1, CYP26B1, CYP27A1, CYP27B1, CYP2B6, CYP2C19, CYP2C8, CYP2C9, CYP2D6, CYP2E1, CYP2J2, CYP3A4, CYP3A5, CYP4F2, CYP7A1, CYSLTR1, DAB2, DAB2IP,
DAG1, DAPK2, DBN1, DBP, DCBLD2, DCLK3, DCN, DCTN4, DCTN6, DDAH1, DDAH2, DDIT3, DDR1, DDR2, DECR1, DEFB103A, DEFB103B, DEFB4A, DEFB4B, DENR, DGAT1, DHCR24, DHCR7, DHX40, DIO2,
DKK1, DKK3, DLC1, DLD, DLEC1, DLL4, DMD, DMRT1, DNAH8, DNASE1, DNER, DNM1L, DNMT1, DNMT3B, DOCK4, DPP4, DPP8, DPP9, DSC1, DSPP, DUSP1, DUSP5, DYM, DYNLL1, EARS2,
EBF1, EBI3, EBNA1BP2, ECE1, ECE2, ECSCR, EDA, EDN1, EDN3, EDNRA, EFNB1, EGF, EGFL7, EGFR, EGLN3, EGR1, EHMT1, EID1, ELANE, ELAVL2, ELK1, ELMO1, ELN, ELOVL6, EMP1,
ENG, ENHO, ENPP1, ENPP7, ENTPD1, EPAS1, EPHA1, EPHA2, EPHB2, EPHX2, EPO, EPRS1, ERCC2, ERCC3, ERCC4, ERCC5, EREG, ERG, ERN1, ESAM, ESM1, ESR1, ESR2, ETS1, EVPL,
EZH2, F10, F11, F11R, F12, F13A1, F2, F2R, F2RL1, F3, F5, FA2H, FABP2, FABP3, FABP4, FABP5, FADS1, FADS2, FAM20C, FAP, FAS, FAT1, FBLN2, FBN1, FBN2,
FBRS, FBXO3, FBXO8, FCGR2A, FCGR2B, FCGR3A, FCGR3B, FCRL6, FDPS, FETUB, FFAR1, FFAR4, FGA, FGB, FGF1, FGF12, FGF13, FGF19, FGF2, FGF21, FGF23, FGFR1, FGFR4, FGG, FHL2,
FLNA, FLT1, FLT4, FMO3, FMOD, FN1, FNDC5, FOLR2, FOS, FOSB, FOXA3, FOXM1, FOXO1, FOXO3, FOXO4, FOXP1, FOXP3, FPR2, FRS2, FST, FSTL3, FTH1, FTO, FURIN, FUT3,
FUT7, FUT8, FYN, FZD5, G3BP1, GABPA, GADD45A, GAL3ST1, GAS6, GAST, GATA2, GATA4, GATD3, GC, GCA, GCG, GCGR, GCH1, GCK, GCKR, GCLM, GDF11, GDF15, GDF2, GFER,
GFM1, GGTLC1, GH1, GHRHR, GHRL, GHSR, GIP, GJA1, GJA4, GJA5, GLI2, GLO1, GLP1R, GLRX, GNB3, GOLGA6A, GOLGB1, GORASP1, GOSR2, GOT2, GP1BA, GP6, GPBAR1, GPER1, GPI,
GPIHBP1, GPR119, GPR162, GPR39, GPR42, GPR55, GPT, GPX1, GPX4, GRAP2, GREM1, GRN, GSK3B, GSR, GSTA4, GSTK1, GSTM1, GSTM2, GSTO1, GSTT1, GTF2H1, GTF3A, GUCY1A1, GYPC, GZMB,
H4C1, H4C11, H4C12, H4C13, H4C14, H4C15, H4C16, H4C2, H4C3, H4C4, H4C5, H4C6, H4C8, H4C9, H6PD, HABP2, HACD4, HAL, HAMP, HAS2, HAS3, HAT1, HAVCR1, HAVCR2, HBEGF,
HBP1, HCAR2, HCAR3, HCRT, HDAC1, HDAC3, HDAC5, HDAC6, HDAC9, HDC, HDLBP, HES1, HEXIM1, HFE, HGF, HGS, HHIPL1, HIF1A, HILPDA, HLA-A, HLA-B, HLA-C, HLA-DRB1, HMBOX1, HMGA1,
HMGA2, HMGB1, HMGCR, HMOX1, HNF1A, HNF4A, HNRNPU, HOXA1, HOXB9, HP, HPGDS, HPSE, HPX, HRH1, HRH2, HS3ST1, HSD11B1, HSF1, HSH2D, HSP90AA1, HSP90B1, HSPA14, HSPA1A, HSPA1B, HSPA2,
HSPA4, HSPA5, HSPB1, HSPB2, HSPB3, HSPB8, HSPD1, HSPG2, HTATIP2, HTRA1, HYLS1, ICAM1, ICOS, ID1, ID3, IDH2, IDO1, IFI27, IFNA1, IFNA13, IFNG, IGF1, IGF1R, IGF2, IGF2R,
IGFBP1, IGFBP5, IGFBP7, IGSF1, IKBKB, IL10, IL11, IL13, IL15, IL17A, IL17B, IL17D, IL17F, IL18, IL18BP, IL19, IL1A, IL1B, IL1RN, IL2, IL20, IL21, IL22, IL23A, IL23R,
IL25, IL27, IL27RA, IL2RA, IL32, IL33, IL33R, IL34, IL37, IL38, IL4, IL5, IL6, IL6R, IL6ST, IL7, IL9, ILK, INPP5D, INPP5K, INS, INSIG2, INSR, INTU, IRAK1,
IRAK4, IRF1, IRF2, IRF2BP2, IRF3, IRF5, IRF6, IRF8, IRGM, IRS1, IRS2, ISG20, ITGA2, ITGA2B, ITGA5, ITGA7, ITGAD, ITGAE, ITGAL, ITGAM, ITGAV, ITGAX, ITGB2, ITGB3, ITGB4,
ITIH4, ITPR1, ITPR2, ITPR3, IVD, JAG1, JAK2, JCAD, JPH3, JUN, JUNB, JUND, JUP, KALRN, KAT5, KCNE2, KCNH4, KCNH8, KCNJ11, KCNMB1, KCTD15, KDM4A, KDM5D, KDM6B, KDR,
KERA, KHDRBS1, KIF6, KISS1, KISS1R, KIT, KL, KLF14, KLF15, KLF2, KLF4, KLF5, KLK1, KLK3, KLRC4-KLRK1, KLRG1, KLRK1, KMT2A, KMT2B, KMT2D, KMT2E, KNG1, KPNA3, KPNA4, KRIT1,
KRT20, LAD1, LAG3, LAIR1, LANCL1, LBP, LBR, LCAT, LCN2, LCOR, LDB2, LDHA, LDLR, LDLRAP1, LECT2, LEP, LEPR, LGALS14, LGALS3, LGALS3BP, LGMN, LIF, LILRB1, LILRB4, LIPA,
LIPC, LIPE, LIPG, LMNA, LMNB1, LMOD1, LOC102724023, LOC102724197, LOC102724560, LOX, LPA, LPAR1, LPAR2, LPAR4, LPCAT3, LPL, LPP, LRP1, LRP2, LRP2BP, LRP5, LRP6, LRP8, LRRC32, LSAMP,
LTA, LTA4H, LTB, LTB4R, LTB4R2, LUM, LYPLA1, LYST, LYZ, MAFB, MAGEC3, MAGEE2, MAGI1, MAGI2, MAK16, MALT1, MAML1, MAOA, MAP2K1, MAP2K7, MAP3K10, MAP3K5, MAP3K7, MAP4K4, MAPK1,
MAPK14, MAPK3, MAPK7, MAPK8, MAPK9, MARCHF10, MARK2, MARK4, MAS1, MAZ, MBL2, MBTPS1, MC1R, MC4R, MCAM, MCF2L, MCL1, MCM3, MDK, MDM2, MECP2, MED1, MEF2A, MEF2C, MEFV,
MERTK, METRN, MFAP1, MFGE8, MFN2, MFRP, MGLL, MGP, MIA3, MICA, MICOS10-NBL1, MICU1, MIF, MINDY4, MLC1, MLKL, MLXIPL, MMD, MMP1, MMP10, MMP11, MMP12, MMP13, MMP14, MMP17,
MMP2, MMP3, MMP7, MMP8, MMP9, MMRN1, MOCOS, MOK, MPEG1, MPO, MPRIP, MPV17, MPZL2, MRC1, MRTFA, MS4A1, MSR1, MSRA, MST1, MST1R, MSTN, MT-CO1, MT-CO2, MT-CYB, MT1F,
MT2A, MTAP, MTHFD2, MTHFR, MTOR, MTRR, MTSS1, MTTP, MUC1, MUC16, MVP, MYC, MYD88, MYDGF, MYH11, MYH15, MYH9, MYLIP, MYLK, MYOCD, MZB1, NAA25, NAAA, NAGLU, NAMPT,
NANOS2, NANOS3, NANS, NAT2, NBAS, NBEAL2, NBL1, NBN, NCEH1, NCF1, NCF2, NCOR1, NDUFA2, NDUFS6, NECTIN1, NECTIN2, NEDD4, NES, NEU1, NEXN, NF1, NFAT5, NFE2, NFE2L2, NFIA,
NFKB1, NFKB2, NFKBIA, NGB, NGFR, NIF3L1, NINJ2, NISCH, NKX2-5, NLRP3, NME1-NME2, NME2, NNMT, NNT, NOD1, NOD2, NOP2, NOS1, NOS1AP, NOS2, NOS3, NOTCH1, NOTCH2, NOTCH4, NOX1,
NOX4, NOX5, NOXA1, NPC1L1, NPEPPS, NPHP1, NPHS2, NPPA, NPPB, NPPC, NPR3, NPY, NQO1, NR0B1, NR0B2, NR1H3, NR1H4, NR1I2, NR1I3, NR2F2, NR3C1, NR3C2, NR4A1, NR4A3, NR5A2,
NR6A1, NRF1, NRG1, NRG4, NRIP1, NRP1, NSUN5, NT5E, NTN1, NUP62, OCLN, OGA, OGG1, OGN, OLFM2, OLR1, OPRK1, OR10A4, ORAI1, ORMDL3, OSBP, OSBPL1A, OSCAR, OSCP1, OSGIN1,
OSM, OSMR, P2RX1, P2RX2, P2RX3, P2RX4, P2RX5, P2RX6, P2RX7, P2RY1, P2RY12, P2RY13, P2RY2, P4HB, PACS2, PADI1, PADI4, PAEP, PAH, PAK1, PALD1, PALLD, PANX1, PAOX, PAPPA,
PAQR7, PARP1, PARP3, PATZ1, PC, PCDH8, PCLAF, PCNA, PCOLCE, PCOLCE2, PCP4, PCSK1, PCSK5, PCSK6, PCSK9, PCYT1A, PCYT1B, PDCD4, PDCD5, PDCD6IP, PDE4A, PDE4D, PDE5A, PDGFA, PDGFB,
PDGFC, PDGFD, PDGFRB, PDIA2, PDIK1L, PDK1, PDK4, PDLIM5, PDLIM7, PDZK1, PEBP1, PECAM1, PEMT, PF4, PGC, PGF, PGPEP1, PHACTR1, PHF14, PHOX2B, PIEZO1, PIK3CA, PIK3CB, PIK3CD, PIK3CG,
PIK3R3, PIK3R5, PIN1, PINK1, PIP, PITX2, PITX3, PKM, PLA2G10, PLA2G12A, PLA2G15, PLA2G1B, PLA2G2A, PLA2G2D, PLA2G4A, PLA2G4C, PLA2G6, PLA2G7, PLAAT1, PLAG1, PLAT, PLAU, PLB1, PLEKHO1, PLG,
PLIN1, PLIN2, PLIN5, PLPP3, PLTP, PLXNA2, PMPCA, PNKD, PNO1, PNP, PNPLA2, PNPLA3, PODN, PODXL, POLDIP2, POMC, PON1, PON2, PON3, POSTN, POT1, POTEF, POU2F1, POU2F3, PPARA,
PPARD, PPARG, PPARGC1A, PPBP, PPIA, PPIG, PPM1D, PPP1R1A, PPP1R3B, PPP2R2A, PRAP1, PRDM1, PRDX1, PRDX4, PREP, PRG4, PRKAA1, PRKAA2, PRKAB1, PRKAR1A, PRKCA, PRKCB, PRMT3, PRNP, PROC,
PROCR, PROS1, PROX1, PRRX1, PRSS55, PRTN3, PSAT1, PSMA6, PSMB8, PSMC5, PSMD7, PSMD9, PSME3, PSRC1, PSTPIP2, PTAFR, PTBP1, PTEN, PTGDS, PTGER3, PTGES, PTGIR, PTGIS, PTGS1, PTGS2,
PTH, PTHLH, PTK2B, PTN, PTOV1, PTPA, PTPN1, PTPN11, PTPN2, PTPN22, PTPN6, PTPRF, PTX3, PVR, PYCARD, RABEPK, RAC1, RAC2, RAG1, RAG2, RAMP1, RAPGEF5, RARA, RARB, RARRES2,
RASA1, RASGRF1, RASL11B, RBMS3, RBP4, RCAN1, RCBTB1, RCE1, RCN2, REG1A, RELA, RELN, REN, RENBP, RETN, RETNLB, RFC1, RFC2, RFX1, RFX5, RGCC, RGS1, RGS2, RGS3, RGS5,
RGS7, RHBDF2, RHOA, RIPK2, RIPK3, RLN2, RMC1, RNASE1, RNASE3, RNF19A, RNF213, ROBO3, ROCK1, ROCK2, ROR2, RORA, ROS1, RPS19, RPS6KA1, RPSA, RSAD2, RUNX2, RXRA, RYR3, S100A1,
S100A12, S100A7, S100A7A, S100A8, S100A9, S100B, S1PR1, SAA1, SAA2, SAMD1, SAMD9, SAMSN1, SASH1, SAT1, SCAP, SCARA5, SCARB1, SCD, SCG2, SCGB1A1, SCN7A, SCO2, SCP2, SDC1, SDC4,
SDHAF1, SELE, SELENOS, SELL, SELP, SELPLG, SEMA3E, SEMA4D, SEMA6A, SEMA7A, SENP1, SENP2, SEPTIN9, SERPINA1, SERPINA12, SERPINA3, SERPINB9, SERPIND1, SERPINE1, SERPINF1, SERPINF2, SERPING1, SESN2, SETD2, SFRP4,
SFRP5, SFTPA1, SFTPA2, SFTPD, SGCB, SGMS1, SGMS2, SGPL1, SGSM3, SH2B3, SHBG, SHC1, SIGIRR, SIGLEC1, SIGLEC9, SIRPA, SIRT1, SIRT2, SIRT3, SIRT6, SIRT7, SKP2, SLAMF7, SLC11A2, SLC12A3,
SLC16A3, SLC16A8, SLC17A4, SLC17A5, SLC22A1, SLC25A20, SLC26A4, SLC2A1, SLC2A4RG, SLC2A6, SLC2A9, SLC33A1, SLC35A1, SLC39A1, SLC39A8, SLC3A2, SLC40A1, SLC52A1, SLC52A2, SLC5A10, SLC5A2, SLC67A1, SLC6A8, SLC7A5, SLC8A1,
SLC9A1, SLCO6A1, SLIT2, SLPI, SMAD1, SMAD2, SMAD3, SMAD7, SMARCA4, SMARCAL1, SMCP, SMN1, SMN2, SMOX, SMPD1, SMPD2, SMPD3, SMS, SMUG1, SNAI1, SNAI2, SNF8, SNTB2, SNX19, SOAT1,
SOAT2, SOCS1, SOCS3, SOD1, SOD2, SOD3, SORBS3, SORL1, SORT1, SOS1, SOST, SOX18, SOX6, SOX9, SP1, SP6, SPARC, SPEG, SPG7, SPHK1, SPHK2, SPI1, SPIRE1, SPON2, SPP1,
SPRY1, SPX, SPZ1, SQSTM1, SREBF1, SREBF2, SRF, SRI, SRRM2, SRSF1, SRSF2, SRY, SSBP1, SSRP1, SST, SSTR2, SSTR4, ST14, ST3GAL4, ST6GAL1, STAB1, STAR, STAT1, STAT3, STAT4,
STAT6, STC2, STEAP4, STIM1, STK11, STK25, STRIP2, STS, STUB1, SUCLA2, SUCNR1, SULT2A1, SUMO1, SYK, SYT1, TAC1, TADA1, TAF3, TAFAZZIN, TAGLN, TBPL2, TBX18, TBX20, TBXA2R, TBXAS1,
TCF15, TCF21, TCF7L2, TCIRG1, TDO2, TDRD9, TEK, TERT, TES, TESC, TET2, TET3, TFAM, TFAP2A, TFEB, TFPI, TFPI2, TFRC, TGFB1, TGFB1I1, TGFB2, TGM2, THBD, THBS1, THBS4,
THY1, TICAM2, TIE1, TIMELESS, TIMP1, TIMP3, TIPE1, TIPE2, TLR1, TLR2, TLR3, TLR4, TLR5, TLR6, TLR7, TLR8, TLR9, TM6SF2, TM7SF2, TMED7, TMED7-TICAM2, TMEM18, TMEM54, TMEM98, TMSB10,
TNC, TNF, TNFAIP6, TNFRSF11A, TNFRSF11B, TNFRSF12A, TNFRSF13C, TNFRSF1A, TNFRSF1B, TNFRSF4, TNFRSF6B, TNFRSF9, TNFSF10, TNFSF11, TNFSF12, TNFSF12-TNFSF13, TNFSF13, TNFSF13B, TNFSF14, TNFSF15, TNFSF4, TNFSF9, TNNI3, TOLLIP, TOR2A,
TP53, TP63, TP73, TPH1, TPI1, TPM1, TPM2, TPO, TPT1, TRAF1, TRAF2, TRAF3IP2, TRAF4, TRAF6, TRAM1, TRAT1, TREM1, TRIB3, TRIM13, TRIM14, TRIM21, TRIM28, TRPA1, TRPC1, TRPC3,
TRPC5, TRPC6, TRPM6, TRPV1, TRPV4, TRPV5, TSC1, TSLP, TSPAN31, TSPO, TTR, TUFM, TUG1, TWIST1, TXN, TXNIP, TXNRD1, TXNRD2, TYMP, TYROBP, UBE2Z, UCP1, UCP2, UFM1, UMOD,
UNC5B, USF1, USP20, UTRN, UTS2, VAMP8, VAV1, VAV2, VAV3, VCAM1, VCAN, VCL, VDR, VEGFA, VEGFD, VIM, VIP, VKORC1, VLDLR, VNN1, VPS51, VTN, VWF, WDR1, WDR20,
WNK1, WNT3A, WNT5A, WRN, WWTR1, XBP1, XDH, XIAP, XPR1, YAP1, YBX1, YWHAZ, ZBTB46, ZC3HC1, ZC4H2, ZEB1, ZFP36, ZGLP1, ZHX2, ZMPSTE24, ZNF148, ZNF202, ZNF263, ZNF318, ZNRD2
